Gene list: abnormality of the cervical spine
Species: Homo sapiens
Database: Harmonizome dataset GWASdb SNP-Phenotype Associations
Description: Any abnormality of the cervical vertebral column. (Human Phenotype Ontology, HP_0003319)
Link: http://jjwanglab.org/gwasdb/gwasdb2/gwasdb2/go_trait/HP:0003319
Set type: phenotype
Association: gene-phenotype associations by manual GWAS curation
Measurement: genetic association by data aggregation from genome-wide association and other genetic association studies

Genes (11):
EXOC1, HLA-DPB1, CTNNA3, HLA-B, MAGI2, NELFE, CGN, EGFR, HLA-DPA1, FANCL, NFYC
